substrate adhesion-dependent cell spreading
Sus scrofa, Gene Ontology annotations

The morphogenetic process that results in flattening of a cell as a consequence of its adhesion to a substrate.

Identifier: GO:0034446
Synonyms: cell spreading during cell substrate adhesion; substrate adhesion dependent cell spreading
Parent terms: is a cell-substrate adhesion
Aspect: biological process
Evidence codes: IBA biological aspect of ancestor; IEA electronic annotation; ISS sequence or structural similarity

Genes annotated directly (3):
- POPDC1 (popeye domain cAMP effector 1): involved in, ISS; IEA
- TYRO3 (TYRO3 protein tyrosine kinase): involved in, ISS
- LAMB1 (laminin subunit beta 1): involved in, IBA; IEA

Genes annotated directly: involved in, IBA (10):
ILK, LAMB2, LAMB3, LAMB4, MEGF11, MEGF9, NTN4, PARVB, PARVG, RADIL

Genes annotated directly: involved in, IEA (16):
- EPHA1 (EPH receptor A1)
- EPHB3 (EPH receptor B3)
- FER (FER tyrosine kinase)
- FERMT2 (FERM domain containing kindlin 2)
- FERMT3 (FERM domain containing kindlin 3)
- FN1 (fibronectin 1)
- ITGA8 (integrin subunit alpha 8)
- ITGAV (integrin subunit alpha V)
- ITGB3 (integrin subunit beta 3)
- LAMA5 (laminin subunit alpha 5)
- LAMC1 (laminin subunit gamma 1)
- MICALL2 (MICAL like 2)
- PEAK1 (pseudopodium enriched atypical kinase 1)
- RHOA (ras homolog family member A)
- SRCIN1 (SRC kinase signaling inhibitor 1)
- TEK (TEK receptor tyrosine kinase)
